Organism: Homo sapiens
Source: DisGeNET, all sources
Class: Disease or Syndrome

Score 0.1 to 0.3 (1):
HBA2

Score below 0.1, mostly text-mined (9):
- HBA1 (hemoglobin subunit alpha 1)
- EPB42 (erythrocyte membrane protein band 4.2)
- MSMB (microseminoprotein beta)
- MST1 (macrophage stimulating 1)
- PMCH (pro-melanin concentrating hormone)
- UGT1A1 (UDP glucuronosyltransferase family 1 member A1)
- TMPRSS13 (transmembrane serine protease 13)
- ATAD1 (ATPase family AAA domain containing 1)
- LMLN (leishmanolysin like peptidase)

Disease: Alpha trait thalassemia
UMLS: C0472762
